cardinal system
Danio rerio, Alliance of Genome Resources curated wild-type expression

Blood vasculature comprised of the cardinal veins.

Identifier: ZFA:0000096
Parent terms: is a blood vasculature
Child terms with annotated genes: common cardinal vein (50); anterior cardinal vein (4); posterior cardinal vein (160)
Aspect: zebrafish anatomy

Genes expressed here (13):
- agtr2 (angiotensin II receptor, type 2): (Pharyngula:Prim-5, RNA in situ) PMID:19504456; (Pharyngula:Prim-25, RNA in situ) PMID:19504456
- aplnra (apelin receptor a): (Pharyngula:Prim-5, RNA in situ) PMID:23591790; (Hatching:Long-pec, RNA in situ) PMID:24311379
- bmpr1ab (bone morphogenetic protein receptor type 1Ab): (Segmentation:20-25 somites, RNA in situ) PMID:30692543
- cela1.3 (chymotrypsin like elastase family member 1, tandem duplicate 3): (Hatching:Long-pec, RNA in situ)
- esama (endothelial cell adhesion molecule a): (Segmentation:20-25 somites, RNA in situ) PMID:19504456
- fli1 (Fli-1 proto-oncogene, ETS transcription factor): (Pharyngula:Prim-5, RNA in situ) PMID:19864643
- flt4 (fms related receptor tyrosine kinase 4): (Pharyngula:Prim-25, RNA in situ) PMID:19458328; (Pharyngula:Prim-5, RNA in situ) PMID:23591790
- foxc1b (forkhead box C1b): (Pharyngula:Prim-25, RNA in situ) PMID:19458328
- kdrl (kinase insert domain receptor like): (Pharyngula:Prim-5, RNA in situ) PMID:22921365; (Pharyngula:Prim-5, RNA in situ) PMID:19864643; 2 more
- lmo2 (LIM domain only 2 (rhombotin-like 1)): (Pharyngula:Prim-5, RNA in situ) PMID:15893977
- stab2 (stabilin 2): (Segmentation:20-25 somites, RNA in situ) PMID:19504456
- tek (TEK tyrosine kinase, endothelial): (Pharyngula:Prim-5, RNA in situ) PMID:19864643
- tie1 (tyrosine kinase with immunoglobulin-like and EGF-like domains 1): (Pharyngula:Prim-5, RNA in situ) PMID:19864643

Further genes annotated to more specific terms (177):
ackr5, acvrl1, adtrp1, ahr2, antxr1c, aplnrb, aqp8a.1, arap3, arhgap29a, atoh8, bcl6b, bhlhe40, bhlhe41, birc2, birc5b, bmp2b, bmp4, bmpr1aa, bmpr2a, bmpr2b, calcrla, cald1b, ccl25b, ccm2, cdh5,
cemip2, clec14a, cnn2, col12a1a, col4a1, colec12, cpn1, crip2, cyp1a, dab2, ddit4, ddx18, dre-mir-107, dre-mir-221, dre-mir-222, dusp5, ecscr, efnb2a, elf3, elmo1, emilin1a, eng, enox1, enpp2, ephb4a,
erg, esamb, etsrp, f2r, fam76b, fgd5a, fgfr1a, fgfr2, fli1rs, flt1, fmnl3, ftr82, gata2a, gdf6a, gipc1, gjb8, gnai2a, gtpbp1l, hapln1b, hdac3, hhex, hmga2, hoxc9a, hspa12b, hspg2,
icam3, ifi30a, iqgap1, itga5, itga9, kank4, kdr, kif11, klf2a, krit1, lcp1, lrp1aa, lyve1a, lyve1b, lyz, mafba, mafbb, mb, mcamb, mical3a, micall2b, mmd, mmd2a, mmp13b, mrc1a,
mt2, myo6a, naa35, ncor2, nova2, nr2f1b, nr2f2, nrp1a, nrp2a, ntn4, otc, p2ry12, pak2a, pank2, pax1b, pdgfba, pdlim3b, plk2b, plvapb, plxnd1, prkci, prox1a, prox3, ptger3, ptger4b,
rasgrp4, rasip1, rbm24b, rbp4, rhocb, rprma, rprmb, rprml, s1pr1, sap30l, sec14l8, sele, selp, sh3gl3b, she, si:dkey-28n18.9, si:dkeyp-97a10.2, slc20a1a, slc25a38a, slc25a38b, slc6a6b, snrkb, sox17, sox18, sox7,
stab1, stat1b, sulf1, tab2, tac1, tal1, tbx2a, tcf15, tgfb1a, tgfb1b, tgfbr2b, thsd1, tjp1b, tjp2a, tjp3, traf4a, tspan18a, tspo, unc5b, vap, vegfaa, vegfc, wnk1a, wnk1b, wu:fc25e04,
wu:fd56d05, yrk
